# cellular response to salt

Organism: Homo sapiens
Source: Gene Ontology annotations
Aspect: biological process
Evidence codes: IEA electronic annotation

Any process that results in a change in state or activity of a cell (in terms of movement, secretion, enzyme production, gene expression, etc.) as a result of a salt stimulus.

Genes annotated directly (1):
- XPO1 (exportin 1): involved in, IEA

Further genes annotated to more specific terms (5):
- DAXX (death domain associated protein)
- HNRNPA1 (heterogeneous nuclear ribonucleoprotein A1)
- HSF1 (heat shock transcription factor 1)
- MAPK13 (mitogen-activated protein kinase 13)
- ZC3H12A (zinc finger CCCH-type containing 12A)

Identifier: GO:1902075
Parent terms: is a cellular response to chemical stimulus; is a response to salt
Child terms with annotated genes: cellular response to sodium arsenite (5)
